# ZMAT3

Organism: Homo sapiens
Source: Harmonizome dataset Pathway Commons Protein-Protein Interactions
Set type: interacting protein
Association: protein-protein associations from low-throughput or high-throughput protein-protein interaction data
Measurement: association by data aggregation

zinc finger, matrin-type 3. This gene encodes a protein containing three zinc finger domains and a nuclear localization signal. The mRNA and the protein of this gene are upregulated by wildtype p53 and overexpression of this gene inhibits tumor cell growth, suggesting that this gene may have a role in the p53-dependent growth regulatory pathway. Alternative splicing of this gene results in two transcript variants encoding two isoforms differing in only one amino acid. [provided by RefSeq, Jul 2008] (NCBI Entrez Gene Database, 64393)

Genes (9):
AGO2, APP, DHX9, ELAVL1, HNRNPA2B1, NRF1, SMARCA2, SNW1, SUMO2

Link: http://www.ncbi.nlm.nih.gov/gene/64393
